adenohypophysis
Homo sapiens, Harmonizome dataset TISSUES Text-mining Tissue Protein Expression Evidence Scores

The anterior glandular lobe of the pituitary gland. (BRENDA Tissue and Enzyme Source Ontology, BTO_0000040)

Set type: tissue
Association: protein-tissue associations from automated text-mining of biomedical literature
Measurement: association by text-mining

Genes (483):
POMC, PRL, TRH, CRH, GNRH1, GHRH, SST, TSHB, AVP, MEN1, PROP1, LHX3, VIP, POU1F1, GNRHR, HESX1, NPS, GH1, LHX4, ADCYAP1, IGF1, GHRHR, GAL, INS, CRHR1,
NR3C1, PAM, NPY, AVPR1B, PDYN, PRLH, GHRL, PITX1, TAC1, FST, CHGA, DRD2, SCG5, SCG2, GHSR, TH, NTS, CORT, PCSK1, GCG, TBX19, CPE, ESR1, TRHR, ADCY2,
LEP, DIO2, HTN3, CRHBP, CALCA, FOS, SERPINA6, TRHDE, SSTR1, NMB, RAB3B, CRY1, PCSK2, SSTR5, LHB, SSTR2, GRP, PRLR, NR5A1, FSHB, PENK, CHGB, MIF, UCN, PITX2,
CALM3, CALM2, CALM1, ANXA1, IL1B, NPPA, LEPR, MTNR1A, NR3C2, EYA3, IL6, NPFFR1, RESP18, RNASEH2A, CRHR2, SOX3, DBT, NPAT, GPHA2, CNTN5, NEUROD1, SCG3, CCK, AR, TNNC1,
PRLHR, EDN3, FSHR, ACVR2A, PREB, GNA15, IGFBP3, GNAS, GNA11, PPY, REN, GAST, CPD, TGFB1, IGSF1, CSH2, INHA, GABBR1, PER2, IL1A, TRPC3, MNX1, PGR, CLCF1, SYP,
IRF6, SOCS3, GPHB5, AIP, CREB1, NPPC, TRPC6, OXT, CARTPT, FGF2, ARG2, DBH, ALB, PPP2R5B, STXBP1, TNF, RAB3A, CDKN1B, GAD2, GNRH2, AGT, CSH1, KISS1, ESR2, BMP4,
PCSK6, HCRT, PLA2G1B, ADM, NMU, CREM, FURIN, SOX2, UCN2, DDC, ENO2, SHH, EYA1, NMUR2, NPR1, MC2R, GHR, PTH, UCN3, THRB, FGF1, PYCR1, SYNE2, PTDSS2, GUCY2C,
CST8, ISL1, PCNA, PREP, MOB3B, NPBWR1, RTN1, CPA6, NGF, GALR2, VGF, ALDH1A1, SSTR3, ACE, PYGM, OTX2, KLK1, SYT1, ACVR1B, KNG1, GFAP, CISH, BOC, TSHR, NPW,
IGFBP2, LAP3, ACTB, RBM28, DDO, CPB1, RB1, SNAP23, RET, ADM2, IFI30, ACTG1, PYY, CGA, JUN, GATA2, KISS1R, CGB7, JUND, FTH1, CGB5, CNR1, HCN3, CNOT2, EGR1,
NEFL, DIO3, CNTFR, GCK, YME1L1, CGB3, NME1-NME2, CGB8, OPN5, CP, NPAS4, OPRM1, CCKAR, TRIM37, MC5R, SNED1, QPCT, MTO1, DECR1, HHIPL1, FTL, STAT3, BDNF, ALPP, NR0B1,
HMG20A, TEF, ELSPBP1, TCHHL1, RPIA, TACR1, FGF10, PRKAR1A, ALPG, ALPL, SIX3, PAK3, CCKBR, OXTR, EML2, GLI2, VAMP3, SCP2, COPS5, DNAH8, FGF8, TRPC7, LDB1, TXNRD2, ADRB2,
LGALS3, NME2, HSD11B1, TG, HTR7, CRY2, GABRG2, JAK2, HTR1A, BTNL2, TSKU, THRA, TSPYL2, MT1M, SYT3, EXOG, UHMK1, PER1, GSE1, PITX3, SLC30A1, AVPR1A, GALP, SHBG, CLSTN3,
HSD3B1, HTR2C, IFITM1, FOXE3, CASR, AANAT, FGF3, PTK7, TFAP2E, MARCHF7, MC3R, GLB1, TFAP2A, CTHRC1, IKZF1, CXCL1, SNHG12, DPP7, ADRA1D, EDNRA, RWDD3, GNAZ, TP53, CDKN3, FGFR4,
THRSP, ABAT, IGFBP1, WFS1, KCNMA1, PTHLH, NMUR1, SKP2, TSPYL1, LIFR, CIB1, RNPEP, OFD1, PECR, DAGLB, GOLGA2, RAPGEF4, PANX3, SDCBP, DAGLA, DOCK11, RXRG, PANX2, CTNNBIP1, CTSH,
MTNR1B, CLOCK, SLC38A2, PON1, ALG1, PLOD1, GPR50, SSTR4, TTC8, THOP1, MPDZ, OSTF1, RORB, CADPS, PRSS1, CES1, VIPR2, EXOSC8, PRRX2, BMAL1, AKAP1, ETV1, ARNT2, PSMC2, OPN4,
TDRD6, XPNPEP3, UTS2, KCNQ5, GPER1, SNRNP40, STAB2, NPAS2, NHS, TGOLN2, REG3A, E2F3, CRYGD, FCGR1BP, AKAP13, ELK1, XPNPEP2, BBS2, ADRB1, DNAJC5, CHD8, GNRHR2, RIN3, TIMELESS, PSMA3,
LHX2, LCMT2, VPS11, STX5, DAD1, NAMPT, MUSTN1, CPA5, PGK1, HSD11B2, GFRA2, NPFF, PANX1, MGLL, CEP290, RAB18, SNTA1, STAT1, RIPK4, DTNB, FBXO8, TM4SF5, XPNPEP1, KCNK2, TRPV4,
PRRX1, DEFA1, ID3, ECEL1, CDKN2A, RGS4, NGFR, SCN4A, ARNT, MGMT, RAP2B, RAB1B, SAR1A, ARF3, PRKAA1, SMARCA4, TXNL4B, GJA1, S100B, NOS1, ASMT, HDAC2, AGRP, CDK11A, RFC2,
NPR3, RD3, NOTCH2NLA, ID2, NOTCH2, HAP1, ANXA11, FLNA, TACR3, MAP3K8, NAPA, SIX1, PCLO, PTDSS1, NTF3, NEUROD4, NPR2, STX1B, NSF, HCRTR1, RFC5, RHOA, LAMB2, DLL3, CNGB3,
SCGB2A1, DEAF1, MMEL1, ID1, GRK2, IFITM2, RFC3, SLC6A7
